Organism: Gallus gallus
Source: Gene Ontology annotations
Aspect: biological process
Evidence codes: IBA biological aspect of ancestor; IEA electronic annotation

Genes annotated directly (4):
- ANGPTL3 (angiopoietin like 3): involved in, IEA
- APOA1 (apolipoprotein AI): involved in, IBA
- APOA4 (apolipoprotein A4): involved in, IBA
- APOA5 (apolipoprotein A5): involved in, IBA; IEA

Further genes annotated to more specific terms (21):
LIPC, SCARB1, PLA2G12B, PNPLA2, APOC3, LDAH, NR1H3, NR1H4, DGAT2, CETP, LOC107057318, HNF4A, OSBPL8, C1QTNF3, BLOC1S6, SIRT1, LPL, FUNDC2, ANGPTL4, FBN1, OSBPL11

GO term: acylglycerol homeostasis
Any process involved in the maintenance of an internal steady state of acylglycerol within an organism or cell.
Identifier: GO:0055090
Synonyms: glyceride homeostasis
Parent terms: is a lipid homeostasis
Child terms with annotated genes: triglyceride homeostasis (24)
